GO term: regulation of ERBB signaling pathway
Species: Homo sapiens
Database: Gene Ontology annotations
Description: Any process that modulates the frequency, rate or extent of ERBB signaling pathway.
Identifier: GO:1901184
Synonyms: regulation of EGF receptor family signaling pathway; regulation of ErbB signaling; regulation of ERBB signalling pathway
Parent terms: is a regulation of signal transduction
Regulates: regulates ERBB signaling pathway
Child terms with annotated genes: regulation of epidermal growth factor receptor signaling pathway (74); negative regulation of ERBB signaling pathway (37); positive regulation of ERBB signaling pathway (34); regulation of ERBB3 signaling pathway (1)
Aspect: biological process
Evidence codes: IBA biological aspect of ancestor

Genes annotated directly (1):
- SH3TC2 (SH3 domain and tetratricopeptide repeats 2): involved in, IBA

Further genes annotated to more specific terms (79):
SNX5, TSG101, NUP62, CEACAM1, SPRY1, RBPJ, RTN4, PTPN3, CCDC88A, PLAU, ZGPAT, AGR2, ERRFI1, DGKD, MVB12B, MVB12A, PTPN12, IFI6, PDE6H, LGMN, AQP5-AS1, RALA, PTPRJ, MVP, ADAM17,
AGT, CDH13, PTPN2, SOCS5, ADRA2A, MIR21, MIR133A1, PTK6, HAP1, FER, HIP1, FBXW7, TGFB1, RALB, AFAP1L2, ITGA1, RNF115, SH3GL2, SOCS4, WDR54, SPRY3, SOS1, CBLB, CHMP6, NPPA,
SPRY4, SHKBP1, PTPN18, ZFYVE28, RAB7A, RHBDF2, SPRY2, PLAUR, SACK1B, CNOT9, PDE6G, GPER1, MIR29A, CBL, GPRC5A, RNF126, EGFR, DAB2IP, RHBDF1, ANTXR1, NEU3, ACP4, DUSP3, FASLG, CBLC,
SNX6, MMP9, HIP1R, VPS25
